Gene set: PMC9710780-pone.0278155.s001.xlsx-Down-reg DEG-L56CCa
Species: Homo sapiens
Database: Enrichr library Rummagene signatures
Study: PMC9710780
Set type: gene sets mined from supplementary tables of open-access papers
Resource: https://rummagene.com/

Labelled down (479):
ITGA11, XYLB, TUB, ZNF106, KCNT2, CACNA1G, THADA, FGF9, UNC5B, PCGF3, RAD54L2, SLC15A4, NLN, PRPF40B, LDLRAD3, STK32C, TRAPPC9, FAM227B, ZSWIM5, SULT1A2, METTL16, RPS6KL1, ZSCAN5DP, AGBL4, SVOP,
SNX24, CCDC125, PPP6R2, FAM222B, RASGRF1, CEP164, B3GAT1, COL16A1, CRK, GGT7, TRERF1, RNF24, PPM1H, LPGAT1, KLHL20, VPS54, BEND6, SFXN5, STK40, NME5, ST8SIA5, UBE2O, REEP1, SNX29, ANKRD33B,
KIAA0232, APBA1, RIMKLB, SCLT1, MAP6, UNC13B, LUZP1, CENPP, PITPNA, B9D1, SUSD6, PTPRT, DPH6, KIAA1671, MAU2, CEP83, GAP43, GPC1, RNF152, CNTN3, AMY1C, GPLD1, PLEC, RAB10, GNG7,
PITPNM2, PGM3, APLF, PI4KA, FAXC, IQCK, SLC6A17, RFLNA, KCNQ1, PRKCZ, WNK2, ATP8B1, TRPC3, MYH14, DENND5B, CDR2, RERG, AGO2, BRSK2, CCDC32, KMT5B, GALNT14, CUX1, AMY1B, ANO10,
TET3, PTPRN2, DLGAP3, GAB2, ZSCAN5A, PLD5, ATAD3C, PFKFB3, DCAKD, CCSER1, NMNAT3, CNNM4, LRRC4B, TRPC1, VKORC1L1, SUSD4, FAM184A, NFASC, GFRA1, RNF121, ZNF346, PRKCA, NCAN, RTN4RL1, DGKH,
PLEKHA6, MAPT, TPCN2, MAML3, GNL1, SPTBN4, PANK2, HDAC4, DGKI, USP4, ETFA, HIP1, MAP3K14, MGAT5, KLHL22, SOBP, RNF146, KALRN, UBAC2, SULT1A4, AIG1, RILPL1, WDR20, UBAP2, ABCC1,
CARNMT1, HMGN1, SLC45A4, INTU, TFCP2, TULP4, CCDC57, AMZ1, SULT1A3, ICA1, TMEM168, CHD8, ZC3H7B, EPB41, PPP1R14C, ACTN4, RUSC2, TMCC1, GSG1L, TPCN1, MTMR1, FLYWCH1, MTERF1, VWC2, DSCAML1,
SSBP4, AKT2, ABHD18, SCFD2, ZNF652, MTHFS, VIPR1, MFAP3, FARS2, SHANK2, HDAC5, CMC2, LRRC28, SPRED2, OLFML2B, SH3GL1, CCDC136, GNPTAB, SLC36A1, PALM, BICRAL, NMD3, FAM78B, ANKRD24, RAB11FIP4,
GPR173, SETD2, PHACTR3, GALNT11, NUMB, SEC14L5, PKNOX2, AMY2A, RALGPS1, RAB30, AAMDC, WDR27, MCCC2, REEP2, ITPKB, WWC1, TEX2, SRRM4, PTPN5, ZHX3, KIAA1549L, ABCB9, TRAK1, RALGAPA2, ABLIM2,
ATP11A, RBM4, PLXDC1, ECHDC2, CRYL1, BDH1, SREBF1, GON4L, HRH2, DEPTOR, RABEPK, NPY1R, ARHGEF3, B4GALNT3, NOL10, ARSG, TTC21A, PPARD, INVS, SYNJ2, CTNNA3, ZNRF3, HS3ST5, GLCE, MAP3K13,
CENATAC, CYRIA, SLC13A3, PTPRJ, UBAP1, CACNG8, KAZN, ZFR2, QSER1, UNC5A, SETBP1, ERICH1, GRB10, KLHDC10, SANBR, GYS1, AMY1A, UBN1, AMY2B, FAM228B, RFX7, SEMA4B, LARP1B, PALM2AKAP2, RETREG3,
SHLD2, GLT8D2, JPH3, DNMT3A, PSEN1, CACNA1B, STXBP5L, LRFN2, CTDSPL, AXIN1, VSIG10, FKTN, PTPRS, ZSCAN5C, CEP112, L2HGDH, TTC7A, KCNH4, HIPK2, SLC7A6, SNX29P2, ZNF521, BMS1, CAMKK2, CERS4,
SLC44A5, ATAD3A, MGAT5B, TPST2, KDM2A, NXN, MAPK11, PPARGC1B, RGS7, TENT4A, LUC7L2, SULT1A1, ITPK1, SYCE1, ADAM19, TOM1L2, EIF4E2, ANKMY1, ZNF609, NMNAT1, DNAAF9, PDE10A, MTHFR, JAKMIP1, COLQ,
STX6, DHRS7B, UNC13A, CCS, PPP2R2C, SNX32, SSTR2, SLC25A43, ATCAY, ADD2, SLC20A1, SARM1, ATAD3B, ABCC3, SUFU, SBF2, NEURL1, TNK2, WWP2, POSTN, ECE1, DLGAP2, ACER3, PITPNM3, TESC,
RNF213, ZFYVE28, TMEM120B, SEC22A, GLE1, ANKS1A, ZSCAN5B, CEP68, EPM2A, TRIM14, ARHGEF10L, BRF1, ADCY6, LCLAT1, TASP1, PKNOX1, PLEKHM1, OPCML, MGRN1, ALDH3A2, PACSIN2, NFIC, RAB40C, TBC1D22A, SYTL2,
MMP17, PCSK2, MMP24, DAP3, EVL, DENND3, RAB3D, NIPAL2, BICDL1, TLN2, SH3PXD2A, TSEN2, LHPP, TRPM2, NTNG2, SKI, RHOT2, MAST3, RSU1, ZNF827, EPHA5, ATF7IP2, TARBP1, RNF38, IL34,
SLC23A2, GAB4, PIGL, PPP2R5C, SREBF2, LHFPL3, MRPL33, CACNG2, FOXO3, PTPN9, CIRBP, RAPGEFL1, CNNM2, IQSEC3, KCNB1, SH3RF3, TRNAU1AP, TNRC18, CRB1, SERGEF, RPH3A, GRAMD4, PRKAA2, ARMC2, GALNT17,
YY1AP1, GRAMD1B, RBFOX2, FBXO41, DLGAP4, PRKRIP1, SYT12, MAPK8, PGBD1, OXNAD1, KDM4B, LDAH, ZNF880, MRI1, EHMT1, ARL13B, PRMT8, ARID1A, CEP89, ZNF398, CRTAC1, MGLL, RGS12, FBXO36, NSMCE2,
BSN, STUM, RAI1, TMEM178B, ARHGEF4, ZFP14, FOXK1, MTHFD1L, PGBD2, RAB7A, ADAMTS8, TMEM132B, SPATA7, TTL, SMURF1, CCM2, VASH1, APBB2, ADCY5, LYSMD4, FBH1, NEU3, KCNH3, MYO9B, GRIN2A,
BCL2L1, TRIM9, CCDC138, ATP2B2
